# MLXIP (MLX interacting protein)

Organism: Homo sapiens
Source: ChEA3 tissue library, ovary
Content: genes co-expressed with the factor in samples of this tissue

Co-expressed genes (300):
EP400 NCOR2 SRCAP CHFR PLXNA1 SETD1B SKI DENND4B RHBDF1 PTPN23 VPS18 SLC9A1 KLF2 SLC12A7 ULK1 AP2A2 CAMKK2 RGS12 DGKQ ZDHHC8 MYO9B AP5B1 GMPPB SH3TC1 COL6A2
SCAMP4 TNK2 TBC1D17 MICALL2 GPR153 ABTB1 HDAC10 UVSSA GAK PLEC RAPGEF1 GRK2 NOTCH1 RTEL1-TNFRSF6B MED16 ABHD16B JRK COL6A1 SNED1 TESK1 CYBC1 PRR12 DNAJC5 TNFRSF1A FOXK1
PRMT2IP LENG8 NBEAL2 SBF1 ZMIZ2 CICP14 LIMS2 PLEKHG5 DGKZ STAB1 ZNF513 SLC66A1 TMC5 ARFRP1 BRD4 MAN2C1 TMEM127 CLEC16A LZTR1 KMT2D MAP1S PLEKHG3 GBGT1 HS1BP3 TNFRSF25
JAG2 AHDC1 FBLN2 CSNK1D PHRF1 TTLL3 ZNF75A OSBPL7 INF2 PIGQ ZNF710 PGS1 BCL9L JMJD7-PLA2G4B TMEM259 PIK3CD MEGF6 DTX2P1 CTBP1 PKD1P6 ADAM8 KMT2B TMEM204 TMEM175 D2HGDH
NEURL4 PCNX3 PLXNB2 SLC26A1 MINK1 TTC7A ABCA2 LRP1 CCDC85C SLC2A6 RFX1 OBSCN ARFGAP1 PML ARVCF ZZEF1 HCFC1 HSPA7 MAU2 SLC19A1 WFS1 ARHGEF1 GET4 MYO15B CTC1
DGCR2 SGSH RALGDS AKT1 NDST2 FAM20C AP3D1 DMPK JAK3 KDM4B FAM193B RNF44 GLI4 MN1 STX4 PNPLA6 CTDP1 ZC3H4 GIGYF1 DENND3 MOB3A MEF2D TRABD TMEM201 PRDM15
PKD1P1 MC1R OR1H1P SLC43A2 TBCD GAA CROCCP2 SELENOO LAMA5 ZFTRAF1 PRKD2 CPSF1 CSKMT ANKRD13D REXO1 ZSWIM4 PPP1R12C AMDHD2 SCRIB LFNG ADAMTS7 DIP2A ATN1 MIB2 ADAMTS2
MOB2 SIPA1 CELSR1 ACAP3 EFEMP2 ITGB4 LRRC14 ARHGAP27 TOM1 HDAC5 PIEZO1 CEP170B PNPLA2 SBNO2 MGAT1 ZNF316 TYMP RUNX1 PKN1 TOLLIP NOD1 DCAF15 RNPEPL1 RIPOR3 SETD1A
PPP6R2 MNT TTYH3 ADGRL1 KLF13 ANAPC2 ALG12 ITGB2 QTGAL FAAP100 TBC1D22A ADGRA2 ATP13A2 FURIN IGHMBP2 CAMTA2 CORO7 RXRA CSK P2RY2 ATP13A1 IDUA ARID1A BRF1 TRIM41
RAD9A DMWD LTBP4 RBM14-RBM4 FSCN2 RP11-206L10.2 TRPM2 RP11-120K18.3 TAOK2 SDHAP2 HIVEP3 AP1G2 ZNF764 AP1M1 TPPP ADCY7 ARRDC1 PLEKHO2 FBRS MYO1G PTK2B BAIAP3 SLC38A10 RAI1 CASKIN2
RILPL1 CIMAP1B FMNL1 SPTBN2 PFKL PNKP EXD3 PGAP6 FZR1 PARP10 DTX2 RAB43 RNH1 PLXND1 TYK2 CD93 EHD2 KLHL22 MAN2B2 USP17L13 SGSM2 RHPN1 PACSIN2 VPS51 BCORL1
ANAPC5 ANO9 KLHL21 KLHL25 ELL ANKRD11 ARRDC2 MBD6 ADGRE5 FBXW5 PPP1R9B RNF207 MICAL1 SPEG DECR2 VAC14 SRRM2 AC127070.1 NPEPL1 FCGR2A LTC4S ICOSLG NCKIPSD SPG7 MGAT4B
